# mRNA splicing, via endonucleolytic cleavage and ligation

Organism: Canis lupus familiaris
Source: Gene Ontology annotations
Aspect: biological process
Evidence codes: IEA electronic annotation

Splicing of mRNA substrates via recognition of the folded RNA structure that brings the 5' and 3' splice sites into proximity and cleavage of the RNA at both the 3' and 5' splice sites by an endonucleolytic mechanism, followed by ligation of the exons.

Genes annotated directly (2):
- ERN1 (endoplasmic reticulum to nucleus signaling 1): involved in, IEA
- TSLIG1 (tRNA splicing ligase complex subunit 1): involved in, IEA

Identifier: GO:0070054
Parent terms: is a RNA splicing, via endonucleolytic cleavage and ligation; is a mRNA processing
